Compound: CDK5-IN-3
Species: Homo sapiens
Database: Probes & Drugs

Targets (4):
- CDK5R1 (cyclin dependent kinase 5 regulatory subunit 1): biochemical pActivity 9.22
- CDK2 (cyclin dependent kinase 2): biochemical pActivity 7.75
- CDK5 (cyclin dependent kinase 5): biochemical pActivity 9.22
- CCNA2 (cyclin A2): biochemical pActivity 7.75
